Organism: Homo sapiens
Source: Enrichr library Rummagene kinases
Set type: gene sets mined from supplementary tables of open-access papers
Resource: https://rummagene.com/

Genes (38):
ABCA8 ABHD10 AKAP8 CHCHD4 CLCNKA CLCNKB COQ7 DCC EHHADH GABRP GARRE1 GLI1 GPATCH3 H2BC5 HAL HERPUD1 IPO4 KLHL34 LEPR LSM4 MYL9 MYOCD NDUFS3 PCGF3 PDF
PEX3 PRMT8 PTK7 SARNP SCARB2 SHF SLC44A2 SYMPK THBS2 TMEM39B TRIM33 ZNF148 ZNF354B

Gene set: PMC3470785-NIHMS377161-supplement-3.pdf-528-MAP3K11 MAP3K11
Study: PMC3470785
